# ACSBG1

Organism: Homo sapiens
Source: miEAA, miRTarBase mature

microRNAs (48):
- hsa-miR-125b-2-3p
- hsa-miR-1290
- hsa-miR-144-5p
- hsa-miR-1827
- hsa-miR-1910-3p
- hsa-miR-2467-3p
- hsa-miR-3160-3p
- hsa-miR-3183
- hsa-miR-3612
- hsa-miR-3667-3p
- hsa-miR-374b-3p
- hsa-miR-377-5p
- hsa-miR-3908
- hsa-miR-3942-5p
- hsa-miR-4257
- hsa-miR-4421
- hsa-miR-4446-5p
- hsa-miR-4450
- hsa-miR-4457
- hsa-miR-4469
- hsa-miR-4487
- hsa-miR-4695-5p
- hsa-miR-4703-5p
- hsa-miR-4710
- hsa-miR-4723-3p
- hsa-miR-4755-5p
- hsa-miR-4766-3p
- hsa-miR-5006-3p
- hsa-miR-513b-5p
- hsa-miR-558
- hsa-miR-5699-3p
- hsa-miR-6086
- hsa-miR-619-5p
- hsa-miR-623
- hsa-miR-650
- hsa-miR-6506-5p
- hsa-miR-6511a-5p
- hsa-miR-665
- hsa-miR-6740-3p
- hsa-miR-6748-3p
- hsa-miR-6769b-3p
- hsa-miR-6780a-3p
- hsa-miR-6840-3p
- hsa-miR-6867-3p
- hsa-miR-6881-3p
- hsa-miR-7111-3p
- hsa-miR-7152-5p
- hsa-miR-7855-5p
